Structure: lip epithelium
Species: Danio rerio
Database: Alliance of Genome Resources curated wild-type expression
Description: The thick, high squamous-stratified epithelium that covers the lips.  It contains abundant melanocytes, many mucous cells and has well differentiated taste buds.
Identifier: ZFA:0005334
Parent terms: is a anatomical entity; is a epithelium; part of lip
Aspect: zebrafish anatomy

Genes expressed here (4):
- ascl1a (achaete-scute family bHLH transcription factor 1a): (Hatching:Pec-fin, RNA in situ) PMID:21791527
- rltgr (RAMP-like triterpene glycoside receptor): (Larval:Protruding-mouth, immunohistochemistry) PMID:29044184; (Larval:Days 7-13, immunohistochemistry) PMID:29044184; 2 more
- calb2b (calbindin 2b): (Hatching:Pec-fin, immunohistochemistry) PMID:21791527; (Larval:Protruding-mouth, immunohistochemistry) PMID:21791527
- mir200a (microRNA 200a): (Larval:Protruding-mouth, RNA in situ) PMID:21791527; (Hatching:Pec-fin, RNA in situ) PMID:21791527
